Disease: multiple congenital anomalies-hypotonia-seizures syndrome 3
Species: Homo sapiens
Database: GenCC gene-disease validity submissions
Identifier: MONDO:0014165

Genes (1):
- PIGT (phosphatidylinositol glycan anchor biosynthesis class T): strong (autosomal recessive, Ambry Genetics); definitive (autosomal recessive, ClinGen) PMID:23636107 PMID:24906948; strong (autosomal recessive, Labcorp Genetics (formerly Invitae)) PMID:20562862 PMID:23636107; supportive (autosomal recessive, Orphanet) PMID:23636107; 2 more
